Organism: Homo sapiens
Source: ChEA3 tissue library, circulatory
Content: genes co-expressed with the factor in samples of this tissue

Co-expressed genes (300):
CHD7, MAST4, NOTCH4, CLEC16A, SFXN5, SH3BP2, USHBP1, ZDHHC14, DIP2A, RPS6KL1, PPP1R13B, ELMO1, EXD3, ATG16L2, PDE2A, SCARF1, ARHGAP27, PLEKHM1P1, TBC1D8, ZBTB46, NLK, ALPK3, GCNT2, RPL32P3, ATP11A,
PLXND1, DNAH17, STARD8, RP11-111N20.4, RILPL1, TCF4, DOC2B, ZNF346, F2RL3, CDAN1, RGS12, DOCK6, SPTBN5, ICOSLG, PLEKHG1, SHROOM4, NOD1, ARRB1, TSPAN15, OSBP2, PROX1, NEIL1, CEP68, DYSF, ARHGAP31,
APLN, NBEAL2, RPH3AL, STAG3L5P, DIPK2B, SULF2, MLLT6, JUP, RP3-449O17.1, FAM107A, TACSTD2, CCM2L, PGS1, JMJD7-PLA2G4B, SEMA6A, PKD1L1, ADGRF5, SEMA6B, TRPV1, KALRN, FAM131A, TANC1, SLC47A1, NUDT4, XPR1,
SSH2, UNC13D, TMEM38A, ITPKB, DGKE, FAM53B, SHC2, DAB2IP, MICALL2, KANK3, ABCB9, RP11-95P2.4, CDH5, KRTAP10-12, CORO6, TSPAN14, AFDN, COL27A1, NRARP, PITPNM2, RP11-1072C15.7, ARHGEF15, FMNL3, MIDEAS, RP11-314N13.10,
RP11-384L8.2, ILF2P1, NPIPB11, SNAP91, DNAJA4, WDR90, PCDH19, HSPA12B, GARRE1, CSPG4P12, CTC-518B2.8, RP11-386D6.3, MROH1, SH3BGRL2, ORAI2, ARMCX4, OPA3, SH2D3C, NUTM2A, EHMT1, GFOD2, RASGRP3, TMC7, ZNF785, RREB1,
MYO5C, IGHV5-78, STAB1, ABI3, SLC25A30, TIAM2, ALS2CL, RP11-1281K21.10, KLHL6, IGKV1D-17, ARVCF, TCF15, STAG3, CASKIN2, AGFG2, SAMD4A, KIAA1671, RP5-859I17.2, CSPG4P10, LHX6, CPNE5, NRN1, GLP2R, SCD5, BMF,
NBR2, MAML3, DNM1P51, PCDH12, ANKRD1, TMEM150C, ELK4, CCDC69, CLCN2, USP31, ST3GAL2, SCHIP1, USP49, AP000351.4, HS3ST6, MTND3P7, OR6C72P, DCHS1, CFP, STRN, GIGYF1, DENND3, SHANK3, TIPE1, RNF152,
CIPC, PTCHD4, ADGRG1, CTC1, PRDM15, INPP5D, OR51A9P, RNF115, PPM1D, TSPAN11, SOX13, TMEM163, NOS1AP, CCDC88C, HOXB8, RP11-203F10.1, RPS26P21, SH3TC1, HOXB6, HIP1, CLEC4GP1, RAD51D, SHE, LRRC4, NHSL2,
RP11-287J9.1, SH3BP5, PPM1F, TACC1, MEF2C, TNFRSF25, MAP3K3, WWC3, RHPN1, CCDC120, RPL17P17, ROBO4, HSD17B2, EGLN3, TMC6, GCOM1, GS1-115G20.2, PLA2G4C, RP11-42L13.2, FIGNL2, AC010886.2, SEC31B, RAPGEF1, RP11-482L11.1, BTG2,
SLCO5A1, PDGFB, TMED11P, VCX2, JAG2, STOM, PDK4, SETD5, LIPE, SIRPB2, TCL1A, IGHVIII-38-1, ARHGEF7, ZBTB18, SLC35E2A, SRPK3, DISC1, SIPA1, YPEL2, RP1L1, SH3RF3, ADCY4, KCNJ4, TRIM73, PRKCE,
RPL7L1P2, QKI, RP11-1081K18.1, STARD9, RP11-1114A5.6, AHDC1, CEACAM1, RNF144A, SLC25A29, IKBKB, KLHL41, XIRP2, BCL7A, SH2B3, FBXL7, RP11-42L13.3, TBC1D3B, TDRD10, MARCHF2, PEX26, HID1, HIPK2, RASIP1, PLEKHA1, DOCK9,
XIRP1, RP11-8L18.2, ANKRD13B, RP11-456J20.2, AC255361.1, PDLIM1P4, ZNF750, GFOD1, PRR29, ZNF250, RP5-1173P7.1, NEDD9, KIAA1958, EPB41L4A, TSPYL3, SLC12A9, GRAPL, JCAD, RAPGEF5, TAF8, GIMAP5, EHD4, APBA1, MFSD1P1, NFIB

Transcription factor: ZNF366 (zinc finger protein 366)
